Organism: Homo sapiens
Source: ChEA3 tissue library, skin
Content: genes co-expressed with the factor in samples of this tissue

Co-expressed genes (300):
RP11-361M10.3, CCDC87, AC018865.5, SLC4A3, KRT18P16, GLDCP1, AC006335.6, LCNL1, LL22NC03-23C6.15, RP11-432M8.21, RP11-432M8.4, RPS29P26, RP1-298M8.1, RP1-202I21.3, ABHD17AP8, SBK3, RP11-232A1.2, SIGLEC28P, TSPY11P, RP11-146P2.1, SLC29A4P2, LL22NC03-84E4.13, RP11-598O8.1, CTRB1, GP9,
ATP6V1G1P2, RP11-8L8.1, RP11-399L7.3, RP11-393N21.1, MTCO2P32, MARK2P14, RP11-812E19.12, RP11-321E2.6, MTCO1P52, FKBP4P8, RPL6P5, CELA1, YBX1P5, RP11-775E10.1, RP11-131M6.3, CD177P1, ARAFP1, RP11-627K11.5, FGF21, USP17L10, RP11-1379J22.7, IGKV2D-14, OR5G1P, RBMY2XP, RP5-1014O16.1,
RP5-1014O16.9, SLC25A20P1, NPAP1P7, CDC14C, CLUHP1, FEM1AP4, CICP17, TSPY1, REG3A, ASB10, RP11-632K21.6, AC016696.1, CTB-60E11.11, RP1-13D10.2, CICP24, OR4A13P, COX6B1P2, TSPY13P, RP11-88L20.1, CTD-2358C21.2, HBBP1, KLF2P3, OR7E93P, CTA-369K23.1, UBQLN1P1,
CDK2AP2P2, RP4-630C24.1, ENPP7P9, IGHD3-16, CTC-369M3.1, RP11-81A1.8, VENTXP7, RP11-441G8.1, RP11-529A4.12, OR10D5P, PROP1, OPN1LW, PTBP1P, RP11-747H12.1, WFDC9, AC005626.3, RP11-688D15.2, RPS12P10, OR1P1, IGHV1OR16-1, MTCO1P30, CH507-9B2.2, SPAG11A, RP5-1025A1.2, TNP2,
RP3-406A7.1, RP11-386M24.5, IL31, RTP1, RP11-419N10.5, RP11-438O11.1, OR8I1P, ATP5F1AP4, MESP1, AP005242.1, DUX4L52, RP11-478C6.1, OR2T7, C7orf33, IGHV3-76, CICP8, OR2A12, REG1A, RP11-597A11.3, AC079325.6, MEP1AP4, CAPNS1P1, OR5B2, AC017028.1, FOXI2,
RP11-203M5.6, OR5T2, OR2M5, MRPS16P2, CDY2B, TRPC6P1, RP11-368M16.6, RP11-294C11.7, RP11-548K12.5, AF146191.8, TSPY12P, GPR139, SRMP1, CEACAM20, AC026369.1, TUBA5P, NANOS2, PGBD4P1, RP11-670N15.2, PHB1P20, OR2AE1, CEACAMP5, CTC-422A18.1, SAGE4P, DUX4L16,
TSPY8, OR5J1P, MRPS31P1, RP3-369A17.2, IGKV2-23, TBATA, GRPEL2P3, OR10C1, RP11-1315F8.2, VN1R32P, SIGLECL1, KRT125P, IRF5P1, NBPF21P, RP11-622C24.1, WASF1P1, PABPC1P8, RP11-432M8.5, IGHVIV-44-1, AC136616.3, RP11-147B8.4, OR3B1P, PRR23D2, AP000889.1, RP11-97I14.1,
USP17L11, HTR3C, ZNF847P, CLUHP5, RP11-552J9.13, TLR9, CDY7P, RP11-504E21.1, OR6Y1, CH507-254M2.6, PRR23D1, RP11-960H2.1, NDUFA3P6, RP11-45H22.1, NXPE2P1, TRPC7, IL25, MMP26, MOXD2P, CACNG3, MTND4P2, FAM90A24, RP11-12A20.8, NXPH3, OR8D4,
AC026150.6, CIB3, OR13A1, SALL1P1, RP11-274J2.1, TKTL2, SIX6, RP11-14I2.2, CACNG2, TTTY25P, CH507-236L23.4, GPR152, RP11-91K8.4, MC3R, AC117947.1, IFNWP9, SHC2, RBMY1A1, CTD-2267D19.7, OR5AN2P, OR2L9P, RP3-465N24.5, PPP1R10P1, CRIPTOP5, PRAMEF35P,
SPANXN1, RP11-472G23.3, ANHX, OR52Y1P, ITIH1, TEX14BP, FAM27E4, CTC-260E6.7, Z95704.3, OR8K2P, OR56A4, IMMP1LP3, C20orf173, RHO, IGKV1D-37, MUC12, RP11-1100L3.4, RP1-300I2.3, OR13Z1P, TUBB7P, AC114755.3, OR7E96P, PGA4, CT476828.21, CT476828.5,
RP11-567B20.2, HTR6, MFRP, RNASEH1P1, RP11-92C4.4, AC008746.9, OR5AP2, ARHGAP23P1, CTD-2557P19.4, ANKRD60, RP11-40B20.1, ABHD17AP7, RP11-499P1.1, ARF1P1, ZNRF2P2, AC018712.2, ISM2, CA5AP1, FLRT1, RP11-293F5.8, TRBV15, BPIFA4P, REG3G, RP11-1236K1.8, MBLAC1,
OR2V1, RP11-665E10.1, AC079780.3, RP11-452D2.2, GOLGA8Q, RP11-310K10.1, REG4, DMP1, RP11-192B18.1, LINGO4, RP11-3K16.1, CKS1BP5, OPN4, MUC2, CH17-118O6.4, FAM90A14, BEND3P2, GABRB2, RP11-429O2.1, PRSS29P, USP17L18, EEF1GP3, AC007274.5, ZSWIM5P2, RP11-73B2.3

Transcription factor: THAP8 (THAP domain containing 8)
